microRNA set: Nceh1
Species: Mus musculus
Database: miEAA, miRTarBase mature

microRNAs (15):
mmu-miR-15a-5p, mmu-miR-223-3p, mmu-miR-297b-3p, mmu-miR-3100-3p, mmu-miR-342-3p, mmu-miR-34b-5p, mmu-miR-377-3p, mmu-miR-466a-3p, mmu-miR-466d-3p, mmu-miR-466e-3p, mmu-miR-466n-3p, mmu-miR-467g, mmu-miR-542-3p, mmu-miR-669f-3p, mmu-miR-669m-3p
